Organism: Mus musculus
Source: miEAA, TransmiR Transcription factors precursor

microRNAs (90):
- mmu-mir-1932
- mmu-mir-21a
- mmu-mir-7687
- mmu-mir-1896
- mmu-mir-7651
- mmu-mir-3086
- mmu-mir-101c
- mmu-mir-1198
- mmu-mir-8115
- mmu-mir-687
- mmu-mir-7683
- mmu-mir-7676-1
- mmu-mir-6916
- mmu-mir-6943
- mmu-mir-6904
- mmu-mir-466j
- mmu-mir-3068
- mmu-mir-8112
- mmu-mir-6399
- mmu-mir-7118
- mmu-mir-7073
- mmu-mir-1903
- mmu-mir-8098
- mmu-mir-7012
- mmu-mir-1948
- mmu-mir-6896
- mmu-mir-3100
- mmu-mir-6376
- mmu-mir-16-1
- mmu-mir-6928
- mmu-mir-6963
- mmu-mir-6944
- mmu-mir-7057
- mmu-mir-6546
- mmu-mir-5619
- mmu-mir-15a
- mmu-mir-28a
- mmu-mir-155
- mmu-mir-6374
- mmu-mir-141
- mmu-mir-151
- mmu-mir-5104
- mmu-mir-7061
- mmu-mir-200c
- mmu-mir-6541
- mmu-mir-6416
- mmu-mir-326
- mmu-mir-150
- mmu-mir-6398
- mmu-mir-1927
- mmu-mir-12201
- mmu-mir-12186
- mmu-mir-5107
- mmu-mir-6957
- mmu-mir-1839
- mmu-mir-664
- mmu-mir-7658
- mmu-mir-1963
- mmu-mir-7011
- mmu-mir-6236
- mmu-mir-6386
- mmu-mir-3075
- mmu-mir-7676-2
- mmu-mir-5135
- mmu-mir-7030
- mmu-mir-7659
- mmu-mir-5129
- mmu-mir-7031
- mmu-mir-3084-1
- mmu-mir-6360
- mmu-mir-3088
- mmu-mir-6961
- mmu-mir-338
- mmu-mir-7084
- mmu-mir-12196
- mmu-mir-101a
- mmu-mir-350
- mmu-mir-6361
- mmu-mir-8093
- mmu-mir-12180
- mmu-mir-7119
- mmu-mir-697
- mmu-mir-1271
- mmu-mir-5623
- mmu-mir-3097
- mmu-mir-6945
- mmu-mir-8099-1
- mmu-mir-5114
- mmu-mir-6959
- mmu-mir-6919

microRNA set: Irf8
